oxidoreductase activity, acting on the CH-CH group of donors, NAD or NADP as acceptor
Xenopus tropicalis, Gene Ontology annotations

Catalysis of an oxidation-reduction (redox) reaction in which a CH-CH group acts as a hydrogen or electron donor and reduces NAD or NADP.

Identifier: GO:0016628
Parent terms: is a oxidoreductase activity, acting on the CH-CH group of donors
Child terms with annotated genes: Delta24(24-1) sterol reductase activity (1); biliverdin reductase [NAD(P)H] activity (2); 2,4-dienoyl-CoA reductase (NADPH) activity (2); enoyl-[acyl-carrier-protein] reductase [NAD(P)H] activity (3); dihydropyrimidine dehydrogenase (NADP+) activity (1); trans-2-enoyl-CoA reductase (NADPH) activity (1); 2-alkenal reductase [NAD(P)H] activity (4); enone reductase activity (4); trans-1,2-dihydrobenzene-1,2-diol dehydrogenase activity (2); 15-oxoprostaglandin 13-reductase [NAD(P)+] activity (7); 7-dehydrocholesterol reductase activity (1); Delta14-sterol reductase activity (2); Delta24-sterol reductase activity (1); polyprenol reductase activity (1); very-long-chain enoyl-CoA reductase activity (2); RNA dihydrouridine synthase activity (4); polyprenal reductase activity (1)
Aspect: molecular function
Evidence codes: IEA electronic annotation; ISS sequence or structural similarity

Genes annotated directly (1):
- srd5a3 (steroid 5 alpha-reductase 3): enables, ISS; IEA

Genes annotated directly: enables, IEA (8):
dhcr7, lbr, ptgr1, ptgr1.2, ptgr1.3, ptgr1.4, ptgr2, tm7sf2

Further genes annotated to more specific terms (23):
akr1d1, blvra, decr1, decr2, dhcr24, dhdh, dhdhl, dpyd, dus1l, dus2, dus3l, dus4l, fasn, LOC100485344, LOC116406791, mecr, pecr, ptgr3, srd5a1, srd5a2, tecr, tecrl2, XB5816429
